# abnormal olfactory bulb glomerular layer morphology

Organism: Mus musculus
Source: Mouse Genome Informatics, Mammalian Phenotype annotations of single-gene genotypes

any structural anomaly in the most superficial layer of the olfactory bulb that consists of mitral cell dendritic arborizations, olfactory nerve fibers, and periglomerular cells

Genes whose perturbation gives this phenotype (9):
- Ccdc88a (coiled coil domain containing 88A): Ccdc88a<tm1Mat>/Ccdc88a<tm1Mat> PMID:21632933
- Hcn4 (hyperpolarization-activated, cyclic nucleotide-gated K+ 4): Hcn4<tm1Nnka>/Hcn4<+> PMID:23318872
- Kirrel2 (kirre like nephrin family adhesion molecule 2): Kirrel2<tm2b(KOMP)Wtsi>/Kirrel2<tm2b(KOMP)Wtsi> PMID:28815295
- Kirrel3 (kirre like nephrin family adhesion molecule 3): Kirrel3<tm1.1Jfcl>/Kirrel3<tm1.1Jfcl> PMID:23637329
- Pink1 (PTEN induced putative kinase 1): Pink1<tm1.1Wrst>/Pink1<tm1.1Wrst> PMID:22265660
- Rora (RAR-related orphan receptor alpha): Rora<sg>/Rora<sg> PMID:10321020
- Sh2d3c (SH2 domain containing 3C): Sh2d3c<tm1.1Ebp>/Sh2d3c<tm1.1Ebp> PMID:20881139
- Tbr1 (T-box brain transcription factor 1): Tbr1<tm1Jlr>/Tbr1<tm1Jlr> PMID:9883721
- Zeb1 (zinc finger E-box binding homeobox 1): Zeb1<Tw>/Zeb1<Tw> PMID:11776395

Further genes annotated to more specific terms (4):
- Gucy2d (guanylate cyclase 2d)
- Dlx5 (distal-less homeobox 5)
- Cnga3 (cyclic nucleotide gated channel alpha 3)
- Plxnb2 (plexin B2)

Identifier: MP:0009948
Parent terms: is a abnormal olfactory bulb layer morphology
Child terms with annotated genes: abnormal olfactory bulb periglomerular cell morphology (4)
